Organism: Homo sapiens
Source: KEA3, The Kinase Library library
Content: substrates predicted from peptide-array kinase motifs

Predicted substrates (732):
AAK1, ABRA, ACIN1, ACSL4, ADAM17, ADCY9, ADD1, ADD2, ADD3, AGAP1, AGAP3, AHCTF1, AHDC1, AJM1, AKAP11, AKAP12, AKAP13, AKAP17A, AKIRIN1, AKIRIN2, ANAPC1, ANK2, ANKHD1, ANKLE2, ANKRD11,
ANKRD13D, ANKRD17, ANKRD34A, ANKRD34B, ANLN, ANO2, AP3D1, APC, APC2, ARHGAP21, ARHGAP22, ARHGAP31, ARHGEF1, ARHGEF18, ARHGEF40, ARHGEF5, ARID3A, ARMCX2, ASMTL, ASXL2, ATAD2, ATAD2B, ATG4C, ATP2B1, ATP9B,
ATRX, ATXN2, AUTS2, AXIN1, BACE1, BACH2, BAG3, BAIAP2L1, BAP1, BAZ1A, BAZ2A, BAZ2B, BBC3, BCL11A, BCL11B, BCL9, BCL9L, BCLAF3, BCOR, BEND5, BEST3, BICC1, BLTP1, BLTP3A, BOP1,
BPTF, BRAF, BRD10, BRD9, BRF2, BRME1, BRSK1, BTBD10, BTBD7, BUD13, C2CD4C, C2CD5, CABLES1, CACNA1H, CACTIN, CAMSAP3, CAP1, CARHSP1, CASKIN1, CASP7, CAVIN3, CBARP, CCDC137, CCDC6, CCDC8,
CCDC86, CCDC88A, CCDC88C, CCDC9, CCDC97, CCM2, CD28, CD2BP2, CDAN1, CDC25B, CDC42BPB, CDC42EP4, CDC6, CDCA3, CDCA5, CDK5R2, CDKL5, CDKN1C, CDKN2AIP, CDR2L, CDT1, CELSR3, CENPF, CENPT, CEP162,
CEP170B, CEP350, CGA, CGNL1, CHAF1A, CHAMP1, CHD7, CHD8, CHMP7, CIC, CIT, CKAP2, CLASP1, CNOT10, CNOT2, COIL, CRCP, CREBZF, CROCC, CRTC1, CRY2, CRYBG1, CRYBG3, CT83, CTNNBL1,
CTR9, CWC22, DCAF1, DCAF16, DDX23, DDX24, DEAF1, DICER1, DLG5, DMWD, DNM1, DNM2, DNM3, DNMT1, DNTTIP2, DOP1B, DOT1L, DPM1, DPYD, DPYSL3, DROSHA, DUS3L, DYNC1LI1, DYNC1LI2, E2F4,
E2F7, E2F8, ECT2, EDC4, EFHD2, EFNB2, EHHADH, EHMT2, EIF4G1, ELAVL1, ELAVL2, ELAVL4, ELK1, ELL, ELL2, EML3, EP400, EPB41L3, EPS15, EPS8L3, ERBIN, ERF, ERRFI1, ESCO2, EVC,
EVPL, EXO1, EXOC4, EXPH5, EYA3, EZH2, FAM110A, FAM110D, FAM111A, FAM117B, FAM161B, FAM168B, FAM178B, FBF1, FBRS, FER1L6, FGD1, FGD4, FHIP1B, FILIP1, FLNA, FLNB, FNDC3A, FNIP1, FOXK1,
FOXL2, FOXM1, FOXO1, FOXP1, FOXQ1, FRS2, FZR1, GAB1, GAREM1, GAS2L1, GEMIN5, GLIS3, GLYR1, GMIP, GMPS, GPR162, GPRIN3, GSE1, GSTA1, GSTA2, GSTA3, GTF2I, GTF3C2, GTSE1, H1-1,
H1-10, H1-2, H1-4, H1-5, HASPIN, HDLBP, HELB, HELZ, HEPACAM, HIVEP1, HIVEP3, HJURP, HLX, HMGA1, HMGA2, HPS3, HR, HSD17B4, HSPA12B, HTT, HUWE1, ICE1, IFRD1, IKBKE, IL1RAP,
IL6ST, INPP5D, INSM1, INTS3, IPMK, IPO4, IQCC, IRS2, ISL2, ITCH, IWS1, JADE1, JAG1, JAG2, JARID2, JCAD, JPH1, JUND, KALRN, KAT6B, KAT7, KAT8, KATNB1, KCNAB2, KCNB1,
KCNQ3, KCTD14, KDM2A, KIAA1217, KIAA1671, KIF13B, KIF18A, KIF1C, KIF22, KIF23, KIF24, KLF11, KMT2A, KMT2B, KMT2C, KMT2D, KMT2E, KMT5C, KNDC1, KNOP1, KRABD3, KRI1, LARP1, LARP1B, LBR,
LIG1, LIG3, LIMD1, LIN54, LIN9, LMNA, LMNB1, LMNB2, LMOD2, LRATD1, LSM14B, LSR, LTN1, MADD, MAGI3, MAP1A, MAP1S, MAP2, MAP2K1, MAP2K2, MAP3K11, MAP3K6, MAP7, MAP7D1, MAP7D2,
MAPK13, MAPKBP1, MARVELD2, MAST3, MCC, MCM4, MCMBP, MCTP1, MCTP2, MDC1, MDM4, MECP2, MED9, MEX3C, MEX3D, MGA, MICAL3, MICALL1, MICALL2, MIDEAS, MIEF1, MINDY1, MIS18BP1, MISP, MKI67,
MLXIP, MMP14, MNAT1, MORC2, MOV10, MPRIP, MRTFA, MRTFB, MSL1, MSL2, MSL3, MSL3B, MTCL1, MTUS2, MTX1, MVB12B, MYBL2, MYC, MYCN, MYOCD, MYOM1, MYOM3, MZF1, NACA, NAV1,
NCAPG, NCKAP5L, NCOA1, NCOA2, NCOA3, NCOA5, NCOR2, NDC1, NEK1, NFAT5, NFATC2IP, NIPBL, NKX2-1, NKX2-2, NKX2-4, NOLC1, NONO, NOP9, NPAT, NRG1, NSUN5, NUCLEOLIN, NUFIP2, NUMA1, NUSAP1,
OIP5, OPHN1, ORC1, OTUD5, P2RY2, PAK4, PARP14, PARVB, PCF11, PDZD2, PDZD4, PDZD8, PEAK1, PEG10, PERM1, PFKFB2, PHACTR3, PHF1, PHF23, PHF3, PHF8, PHIP, PHLDA2, PHRF1, PIEZO1,
PKD2, PKN1, PKN3, PKP4, PLCH1, PLEC, PLEKHA4, PLEKHA6, PLEKHG2, PLEKHG5, PLEKHM1, PLEKHN1, POC5, PODXL, POLD1, POLE, POLR1F, POLR3D, POMT2, POU2F1, PPFIA1, PPM1D, PPP1R12A, PPP1R13L, PPP1R16A,
PPP1R18, PPP1R1A, PPP1R35, PPP1R3D, PPP4R2, PPP4R3B, PRC1, PRKAA1, PRKAA2, PRKAG2, PROB1, PROSER1, PROSER3, PRP4K, PRR12, PRR14, PRR14L, PRR36, PRRC2A, PSD2, PTHLH, PTPRU, PTTG1, PTTG2, PYM1,
RAB11FIP2, RAB11FIP4, RAB42, RAB4A, RABEPK, RABGEF1, RAD54L, RAG2, RALGPS2, RANBP2, RAPGEF1, RAPGEF2, RAPGEF3, RAPH1, RASAL2, RASGRP1, RB1, RBBP6, RBL1, RBL2, RBM14, RBM27, RBM4, RBM8A, RBMX2,
RBMXL1, RCC1, RECQL4, RELL1, REV1, REV3L, REXO1, RFC1, RFX2, RGL3, RGPD1, RGPD2, RGPD3, RGPD4, RGPD5, RGPD6, RGPD8, RIF1, RIMBP2, RIOK3, RNF123, RNPS1, RPAIN, RPS6KB1, RPS6KB2,
RPTOR, RREB1, RRP15, RSBN1, RSBN1L, RSL1D1, RTKN, RUSC2, SACK1H, SAMD11, SAMD14, SCAF11, SCARF1, SCARF2, SCN9A, SCNM1, SCNN1A, SEC24A, SEC62, SEMA4C, SENP3, SETD1A, SF3B1, SGIP1, SGPP1,
SH2D4A, SH3GL1, SH3PXD2A, SHROOM1, SIK3, SIPA1, SIPA1L1, SIPA1L2, SIPA1L3, SIT1, SLAIN2, SLBP, SLC12A9, SLC2A4RG, SLC9A2, SLF2, SLX4, SMARCA5, SMN1, SMN2, SNW1, SON, SORBS2, SORBS3, SOX18,
SP2, SPAG1, SPAG5, SPATA2L, SPEG, SPEN, SPIRE2, SRCAP, SRGAP3, SRP72, SRRM1, SRRM2, SRRM3, SRSF1, SRSF2, SSH1, SSH2, SSU72, STMN2, STRN4, SUV39H1, SYDE1, SYN1, SYN2, SYNJ2,
SYNPO2, TACC2, TAF3, TAF4, TALDO1, TANC2, TAOK2, TBC1D10B, TBC1D17, TBKBP1, TBX2, TCEA3, TCF20, TCF4, TCOF1, TEPSIN, TET3, TFAP4, THEMIS, THRAP3, TICRR, TJAP1, TJP3, TMED8, TMIGD2,
TNFRSF11A, TNFRSF1A, TNRC18, TNS3, TOR4A, TP53BP1, TPR, TPRG1L, TPX2, TRERF1, TRIM41, TRIM47, TRIO, TRIP10, TRIP11, TTBK1, TTBK2, TTN, TUT4, TUT7, UBA6, UBASH3B, UBE2O, UBN2, UBR1,
UBTF, UCKL1, UHRF1, USP21, USP24, USP37, USP6NL, UTP20, VASH1, VGLL4, VPS13B, VPS37D, WASHC2A, WASHC2C, WDFY4, WDR47, WDR74, WIPF1, WIPI2, WNK1, WNK3, WTIP, XKR4, XRCC1, YIPF1,
ZBED6, ZBTB16, ZBTB48, ZC3H11A, ZC3H12D, ZC3H13, ZC3H18, ZC3HC1, ZCCHC7, ZCCHC8, ZDHHC5, ZEB1, ZEB2, ZFC3H1, ZFPL1, ZMYM3, ZNF148, ZNF174, ZNF268, ZNF324, ZNF414, ZNF507, ZNF532, ZNF592, ZNF608,
ZNF837, ZSCAN5A, ZSCAN5B, ZSWIM5, ZSWIM8, ZZEF1, ZZZ3

Kinase: CDK6 (cyclin dependent kinase 6)
